Organism: Homo sapiens
Source: Rat Genome Database disease ontology annotations
Evidence codes: IEP expression pattern; ISO sequence orthology

Genes annotated directly (7):
- TEK (TEK receptor tyrosine kinase): IEP PMID:23870033
- CDKN1C (cyclin dependent kinase inhibitor 1C): ISO PMID:3965145
- EPHB4 (EPH receptor B4): IEP PMID:23870033
- NOTCH1 (notch receptor 1): IEP PMID:23870033
- DLL4 (delta like canonical Notch ligand 4): IEP PMID:23870033
- EFNB2 (ephrin B2): IEP PMID:23870033
- GSTP1 (glutathione S-transferase pi 1): ISO PMID:3965145

Disease: Focal Nodular Hyperplasia
Solitary or multiple benign hepatic vascular tumors, usually occurring in women of 20-50 years of age. The nodule, poorly encapsulated, consists of a central stellate fibrous scar and normal liver elements such as HEPATOCYTES, small BILE DUCTS, and KUPFFER CELLS among the intervening fibrous septa. The pale colored central scar represents large blood vessels with hyperplastic fibromuscular layer and narrowing lumen.
Identifier: DOID:9000970
Synonyms: Focal Nodular Hyperplasias
Parent terms: is a liver disease
